GO term: lung development
Species: Xenopus laevis
Database: Gene Ontology annotations
Description: The process whose specific outcome is the progression of the lung over time, from its formation to the mature structure. In all air-breathing vertebrates the lungs are developed from the ventral wall of the oesophagus as a pouch which divides into two sacs. In amphibians and many reptiles the lungs retain very nearly this primitive sac-like character, but in the higher forms the connection with the esophagus becomes elongated into the windpipe and the inner walls of the sacs become more and more divided, until, in the mammals, the air spaces become minutely divided into tubes ending in small air cells, in the walls of which the blood circulates in a fine network of capillaries. In mammals the lungs are more or less divided into lobes, and each lung occupies a separate cavity in the thorax.
Identifier: GO:0030324
Parent terms: is a animal organ development; part of respiratory tube development; part of respiratory system development
Child terms with annotated genes: lung morphogenesis (1); lung vasculature development (1); bronchiole development (1); lung-associated mesenchyme development (1)
Aspect: biological process
Evidence codes: IEA electronic annotation; ISA sequence alignment; ISS sequence or structural similarity

Genes annotated directly (4):
- bag6.S (BAG cochaperone 6 S homeolog): acts upstream of or within, ISS
- fgf9.S (fibroblast growth factor 9 S homeolog): acts upstream of or within, ISA PMID:16219985
- bag6.L (BAG cochaperone 6 L homeolog): acts upstream of or within, ISS
- bmpr2.S (bone morphogenetic protein receptor type II S homeolog): acts upstream of or within, IEA

Further genes annotated to more specific terms (1):
- tcf21.L (transcription factor 21 L homeolog)
